Organism: Homo sapiens
Source: Harmonizome dataset DGIdb Drug Targets 2026
Set type: drug
Association: protein-drug associations by data aggregation and curation
Measurement: association by data aggregation

Genes (16):
GABRQ, GABRG1, GABRE, GABRD, GABRB3, GABRB1, GABRG2, GABRP, GABRB2, GABRG3, GABRA4, GABRA6, GABRA3, GABRA5, GABRA2, GABRA1

Gene list: CLORAZEPATE DIPOTASSIUM
Link: https://dgidb.org/results?searchType=drug&searchTerms=CLORAZEPATE DIPOTASSIUM
